GIMAP7 (Homo sapiens): relations recorded in curated interaction databases

GIMAP7 interacts with GIMAP2 (IntAct/DIP) [PMID 23454188]; RNF123 (BioGRID) [PMID 29676528].